CTSH
Homo sapiens, Harmonizome dataset Pathway Commons Protein-Protein Interactions

cathepsin H. The protein encoded by this gene is a lysosomal cysteine proteinase important in the overall degradation of lysosomal proteins. It is composed of a dimer of disulfide-linked heavy and light chains, both produced from a single protein precursor. The encoded protein, which belongs to the peptidase C1 protein family, can act both as an aminopeptidase and as an endopeptidase. Increased expression of this gene has been correlated with malignant progression of prostate tumors. [provided by RefSeq, Mar 2010] (NCBI Entrez Gene Database, 1512)

Link: http://www.ncbi.nlm.nih.gov/gene/1512
Set type: interacting protein
Association: protein-protein associations from low-throughput or high-throughput protein-protein interaction data
Measurement: association by data aggregation

Genes (572):
ACP1 MACROH2A1 PTGES3 WDR36 HIP1 SLIRP DIMT1 ASNS CHD4 UTP18 TTLL12 EIF3E FUBP1 RFC4 TUBB4B APOE MAPK1 EDC4 ANXA2 EIF4A1 RACK1 MCM4 PIK3R2 MCM7 NAA15
RPL8 MBNL1 CHMP4B RPL7 RPL23 UBL5 SF3B3 ACAT1 PMVK KRT8 RARS1 PTPN11 EIF4H CAPRIN1 CCT6A PPP1CC FLNC UCK2 KRT9 SNX3 COASY LRRC59 GP1BB PPIL1 CAPNS1
UPF1 VARS1 KRT18 HLA-DRB3 EEF1E1 PRPF3 ERLIN1 NUP93 EIF4G1 HLA-DPA1 RPL36 HNRNPU PRDX6 DNMT1 HNRNPM HNRNPA3 SYNCRIP PYCR1 RPL14 DDX5 HSP90AA1 NOP56 SFPQ PHGDH PDCD6
EIF2S1 PSMC5 PSMD13 PRDX3 VCL GART ATAD3A MRPL19 DRG1 KRT10 CBL TOMM34 PSMA6 HIP1R RAC2 RPL18 NUP205 NQO1 RPS11 PGAM5 PIN1 PSMA5 PSMB2 CCT8 CHCHD3
RPS9 HNRNPH3 MDN1 VTA1 CPSF7 ACSM3 RPL4 QARS NUDC MATR3 RPL31 RPS16 RBM4 SNRPD2 LDHA SAR1B RCC2 MYH10 DNAJC7 ITGB1 CBX3 SRP9 PARP1 RPS6 HNRNPA0
ATP5PO GOLGA7 DBN1 HNRNPH1 PPA1 LARS1 RPS18 RANBP1 LMNB1 HLA-DQB1 TRAP1 KRT1 AK2 RPS3A ALDH18A1 SART3 AP2M1 SCRIB MYBBP1A SFTPB ZYX FSCN1 RPL6 ATXN2L HSPA8
SYK PSMA1 ARF5 CLTC CD74 TXN MCM6 HMGB2 GNB1L DECR1 DHX30 PABPC1 RPL15 RPS28 AGFG1 FBL LSM3 EEF1B2 PRKDC EIF3B TMPO GSTK1 SMARCA5 FASN CCT3
CAPZB MRTO4 PHF5A RPS10 SLC25A5 VIM PCM1 ACTR2 S100A8 H1-10 RAN ACTC1 EFTUD2 LYPLA2 EIF4E DDX39B TUBB6 APRT H1-4 STIP1 EIF3A NTPCR CTSD PSMD9 HNRNPA2B1
MRPL43 HLA-DRB5 DDX18 ATP5F1B RPL17 PSMB1 PI4KA AIMP2 PSMD12 RPLP0 SSRP1 CFL1 PFKL HLA-DQB2 TCP1 GTF2B CIRBP VCAM1 UBC DHX15 HNRNPK CCT7 HMGA1 PSMD2 ANKHD1
CSTB PHB1 KIF2C PPIH RPL5 EMD EEF2 ITGA4 HSPA1B XRCC5 CAD PSMA4 SNRPF PPID S100A7 GANAB LGALS1 EIF4G2 LDHB VASP TLN1 RAB35 GCN1 RPS20 HNRNPA1
HSPB1 CLIC1 FUS DDX1 YWHAB HSD17B10 DAZAP1 RBM3 SNRNP200 ESD HBA2 FKBP4 SNU13 SNRNP70 RPL12 TNPO1 HBG2 FERMT3 RPL11 LONP1 AKR7A2 ANKRD17 DNM2 RPS27 RPA1
NUP214 PCMT1 HLA-DPB1 TIA1 MSN HBE1 XRCC6 RPL18A BOLA2 PICALM STAT5B PDCD10 DDX3X EIF4A3 TUFM PABPC4 AP2B1 HK2 NDUFA2 HNRNPDL GLRX3 VDAC2 SEPTIN7 PSMD11 SLC2A1
SDHA RAB10 PFN1 VAMP8 ESYT1 TYMS PRDX2 HSPA5 PSMA7 ETF1 NDUFS3 RPS3 PRPF8 PDCD6IP ALDOA SRSF9 PFDN2 ATP5ME RPS15A EIF3D DIAPH1 HNRNPC PPT1 IPO7 MARS1
ARPC4 ALYREF NUP210 RPL7A RPS14 RALY HNRNPAB IGHG1 NSUN2 VCP PSMB6 FLNA NAPA CCT2 PSME3 RPL13 NONO ATP5F1C RPL27A LRPPRC LMNA RPL10 RPL32 RPS26 XPO5
MCM2 ACO2 EIF3K ANXA1 PRDX1 CNBP KHSRP NAA38 QKI YWHAG NDUFS1 ACTR3 PES1 DARS1 YARS1 BUB3 IST1 TIAL1 RPS19 PKM RAP1B RPN1 TFRC ENO1 IARS1
MAP4 MAPRE1 XRN1 RBMX DDOST FLNB GNAI3 HLA-DQA1 EPRS1 AP2S1 TRIM28 SMARCA4 CAPZA1 RPL10A CCT4 RPL19 PPP1CA GRB2 YES1 YWHAE STMN1 SRSF1 CSE1L YTHDF2 HLA-DRB4
G3BP1 NUDT21 SCAP RPSA EIF3C CSNK1A1 ANP32B LYPLA1 FUBP3 MCM5 RPL28 EEF1D MIF H1-5 MEMO1 U2AF2 IGF2BP1 KRT19 PRMT1 SEC24C BYSL HLA-DRB1 RBM14 CCT5 HSPE1
BGLAP IPO5 CAPN1 HLA-DRA HNRNPR KPNB1 SRI MTREX RPS2 PDHA1 GSTP1 RPS21 DHX16 NPM1 CHMP2A HBG1 RPS4X ADAMTSL4 HMGB1 STON2 DDX17 EIF3L PCBP1 EIF3I CCAR1
PPIA TARS1 RPS23 SPTBN1 INPPL1 NACA HEATR1 SNRPA1 ILF3 PRMT5 HLA-DQA2 HNRNPL PPP1CB RPL22 LARP1 MDH2 COPA PTBP1 ELAVL1 KRT2 PCBP2 RPS13 RPL38 KIDINS220 DYNC1H1
TCERG1 DDX21 SRP14 TUBB H4C6 HSPD1 STOM SEC61B GAPDH EPS15L1 RPS25 KRT6A UBAP2L ARL2 VPS35 HADHA MRPS23 IGF2R RPL30 RPL26 SEC31A CLTA PLEC MCM3 TARDBP
KPNA2 IQGAP1 HSP90AB1 DDX42 TOP2A NAT10 UBE2M TAGLN2 SRSF6 ITSN2 HBZ YWHAZ HNRNPD ABCE1 SND1 SF1 SDHB VDAC1 TBC1D15 PAFAH1B3 YBX1 RPS5 PRRC2C SNRPD1 PPP2R1A
PTPN23 NUCLEOLIN RAB5C MYL4 PSMC6 TFAM MACF1 FARSB CSNK2B PUM1 CACYBP H3-4 MACROD1 PHB2 TPR RPS8 GALK1 NUP155 MYO18A HP1BP3 PNP PFKP HSPA9 PSMA3 MTHFD1
CDK1 RSL1D1 H2BC13 SDCBP TTC9C HNRNPF CRKL IGF2BP2 CSTA CNOT1 RPL35 RPL23A RAVER1 ITGA5 KRT16 EBNA1BP2 BLVRB TOP1 CD2AP IMMT ARCN1 SRM
